# 1-carbon metabolism

Organism: Homo sapiens
Source: Harmonizome dataset GAD Gene-Disease Associations
Set type: disease
Association: gene-disease associations curated from genetic association studies
Measurement: genetic association by data aggregation from genome-wide association and other genetic association studies

disease cluster belonging to disease group metabolic (Genetic Association Database)

Genes (14):
BHMT, CBS, CTH, DHFR, FOLR1, MTHFD1, MTHFR, MTR, MTRR, NOS3, SHMT2, SLC19A1, TCN2, TYMS
